regulation of calcium ion transmembrane transport
Mus musculus, Gene Ontology annotations

Any process that modulates the frequency, rate or extent of calcium ion transmembrane transport.

Identifier: GO:1903169
Synonyms: regulation of calcium ion membrane transport; regulation of transmembrane calcium transport
Parent terms: is a regulation of calcium ion transport; is a regulation of monoatomic cation transmembrane transport
Regulates: regulates calcium ion transmembrane transport
Child terms with annotated genes: regulation of calcium ion transport into cytosol (22); regulation of release of sequestered calcium ion into cytosol (81); regulation of calcium import into the mitochondrion (8); regulation of calcium ion transmembrane transport via high voltage-gated calcium channel (18); negative regulation of calcium ion transmembrane transport (52); positive regulation of calcium ion transmembrane transport (71); regulation of calcium ion import across plasma membrane (17); regulation of calcium ion export across plasma membrane (4)
Aspect: biological process
Evidence codes: IDA direct assay; IEA electronic annotation; IGI genetic interaction; IMP mutant phenotype; ISO sequence orthology

Genes annotated directly (9):
- Tmc2 (transmembrane channel-like gene family 2): acts upstream of or within, IGI with Tmc1 PMID:24981230
- Atp1b1 (ATPase, Na+/K+ transporting, beta 1 polypeptide): involved in, IMP PMID:19683723
- Ptpn22 (protein tyrosine phosphatase, non-receptor type 22 (lymphoid)): involved in, ISO
- Pik3cg (phosphatidylinositol-4,5-bisphosphate 3-kinase catalytic subunit gamma): acts upstream of or within, IMP PMID:23008439
- Tmc1 (transmembrane channel-like gene family 1): acts upstream of or within, IGI with Tmc2 PMID:24981230; IMP PMID:24981230
- Hrc (histidine rich calcium binding protein): involved in, IEA; ISO
- Sumo1 (small ubiquitin-like modifier 1): involved in, IMP PMID:21900893
- Dmd (dystrophin, muscular dystrophy): involved in, IMP (occurs in cardiac muscle cell) PMID:21677768
- Tspan13 (tetraspanin 13): acts upstream of or within, IDA PMID:23648579

Further genes annotated to more specific terms (162):
Abl1, Adcyap1r1, Adrb1, Adrb2, Afg3l2, Agtr1a, Ahr, Akap5, Akap6, Akt1, Ank2, Aplnr, Arln, Asph, Atg5, Atp1a2, Bak1, Bax, Bcl2, Bdkrb1, Bin1, Bmp4, Cabp1, Cacna1c, Cacna1d,
Cacna1f, Cacna2d1, Cacnb1, Cacnb2, Cacnb3, Cacng1, Cacng6, Calca, Calm1, Calm2, Calm3, Calml3, Camk2d, Capn3, Casq1, Casq2, Cav1, Cbarp, Cd19, Cd4, Cemip, Chd7, Chrna4, Clec4b1, Coro1a,
Cx3cl1, Cxcl10, Cxcl9, Cxcr3, Cyba, Dhrs7c, Diaph1, Drd1, Dysf, Ednra, Epo, Erln, F2, F2r, F2rl3, Fbxo11, Fcrl5, Ffar1, Fkbp1a, Fkbp1b, Fmr1, Fyn, G6pd2, G6pdx, Gimap3,
Gimap5, Gjc2, Gper1, Gpr35, Gpr39, Grin1, Grm6, Gstm7, Gsto1, Il13, Itgb3, Jph3, Jsrp1, Kcnk16, Kcnn4, Lhcgr, Lime1, Lyn, Map3k7, Mcub, Mettl21c, Mrln, Ms4a1, Ms4a2, Ngf,
Nol3, Nppa, Npsr1, Ntsr1, Oga, Oprl1, P2rx1, P2rx4, P2rx5, P2rx7, P2ry6, Pde4b, Pde4d, Pdpk1, Pkd2, Plcg1, Pln, Plp1, Pml, Ppp3ca, Ppp3cb, Ppp3cc, Ppp3r1, Ppp3r2, Prkce,
Prkd1, Prnp, Psen2, Ptgdr2, Ptger3, Ptk2b, Ptpn6, Rapgef3, Rem1, Rgs9, Ryr2, Selenon, Sestd1, Slc25a23, Slc8a1, Sln, Snca, Spg7, Sri, Tgfb1, Tgfb2, Thy1, Tlr9, Tmbim6, Tmem38a,
Tmem38b, Trdn, Trpc1, Trpc3, Ubash3b, Ubqln1, Ubr3, Ucp2, Vdac1, Xcl1, Ywhae, Zfas1
